Therapeutic Target Database, clinical trial target

Drugs by highest clinical status
Phase 2: BHQ880; DKN-01
Phase 1: PF-04840082 (modulator)

Function: DKKs play an important role in vertebrate development, where they locally inhibit Wnt regulated processes such as antero-posterior axial patterning, limb development, somitogenesis and eye formation. In the adult, Dkks are implicated in bone formation and bone disease, cancer and Alzheimer disease. Inhibits the pro-apoptotic function of KREMEN1 in a Wnt-independent manner, and has anti-apoptotic activity. Antagonizes canonical Wnt signaling by inhibiting LRP5/6 interaction with Wnt and by forming a ternary complex with the transmembrane protein KREMEN that promotes internalization of LRP5/6.
Class: Dickkopf protein
Synonyms: hDkk1; hDkk-1; UNQ492/PRO1008; Dkk1; Dkk-1; Dickkopfrelated protein 1; Dickkopf1; Dickkopf-1
Gene: DKK1
Target: Dickkopf-related protein 1 (DKK1)
